Gene set: gallbladder disease
Species: Homo sapiens
Database: Harmonizome dataset GWASdb SNP-Disease Associations
Description: A gastrointestinal system disease that is located_in the gallbladder. (Human Disease Ontology, DOID_0060262)
Link: http://jjwanglab.org/gwasdb/gwasdb2/gwasdb2/go_trait/DOID:0000000
Set type: disease
Association: gene-disease associations by manual GWAS curation
Measurement: genetic association by data aggregation from genome-wide association and other genetic association studies

Genes (118):
DPP4, LINC01549, NTM, ANKRD44, HS6ST3, ABCG8, DACH1, MYPN, PTPRT, CA10, TANC1, L3MBTL4, MYO10, FXR1, GNA14, FRMD4A, TNC, STX12, BAZ2B, GUSBP11, HMCN1, LOC729296, SH2D4B, SGCZ, APP,
LRRC69, ZC3H12D, NOTCH4, CUBN, ARNT2, SLC39A11, DDX21, PDIA5, SEMA6A, KANK1, TFCP2L1, CELF2, RHBDL3, NTRK2, UST, ST6GAL2, GLIS3, TAB2, CPA6, BIN2, FHAD1, NALF1, DNAAF9, SCML4, ITPR1,
ACER2, CCDC38, SESTD1, LPIN2, MAPRE3, CIITA, GFOD1, OTOA, DPYSL5, CNTN6, CFAP144, REV3L, PCBP3, PHACTR3, PVT1, TTL, GCOM1, GPM6A, RYR2, UNC93B1, LMAN1, SSBP3, PLCL1, RMND5B, SEMA5A,
JAZF1, IRF2, TUFT1, ASIC2, DLEU7, MAK16, CNTFR, CTNND2, CORO2A, CALCRL, ITGA5, CLMP, NDUFC2-KCTD14, LPP, CBLB, MPP4, DRC3, ARHGAP12, ATG10, ULK4, WWTR1, KDSR, GLI2, EFNA5, MORC1,
GRID1, EPHB2, ZNF841, CES1P2, SLCO1B7, TMEM163, HDAC9, CTSF, SYT9, IL4R, EIF4E3, ANKS1A, ACE, B3GAT1-DT, TSHR, E2F3, RNF150, LRRC4C
